GO term: dystroglycan binding
Species: Sus scrofa
Database: Gene Ontology annotations
Description: Binding to dystroglycan, a glycoprotein found in non-muscle tissues as well as in muscle tissues, often in association with dystrophin. The native dystroglycan cleaved into two non-covalently associated subunits, alpha (N-terminal) and beta (C-terminal).
Identifier: GO:0002162
Parent terms: is a protein binding
Aspect: molecular function
Evidence codes: IEA electronic annotation

Genes annotated directly (3):
- LARGE2 (LARGE xylosyl- and glucuronyltransferase 2): enables, IEA
- MAP2 (microtubule associated protein 2): enables, IEA
- VCL (vinculin): enables, IEA
